Gene set: pharyngeal arch
Species: Danio rerio
Database: FishEnrichr library Anatomy GeneRIF Predicted zscore
Set type: genes predicted for the term from their co-expression with genes already linked to it

Genes (48):
cdon, fzd2, net1, znf503, col4a5, lama5, foxc1a, hoxd4a, notch3, frem3, wnt5b, boc, fgfr2, dld, cdh2, fbn3, meox1, smo, gli1, sulf1, sparc, dlx3b, col4a6, zeb1b, greb1,
frem1b, angptl2b, gli2b, epha4a, pax9, mdka, dusp6, gli2a, yap1, lamb1a, lama1, hmcn2, cav1, meis1b, isl2a, nkx2.7, sec31a, cemip2, crabp2a, ptch2, gpc4, tp63, wls
